Organism: Drosophila melanogaster
Source: FlyEnrichr library GO Biological Process GeneRIF Predicted zscore
Set type: genes predicted for the term from their co-expression with genes already linked to it

Genes (59):
Nmdar1 Gr64a Sp1 Ir84a trbl Spt5 ppk23 sli OSCP1 ss sca Obp69a Piezo iav Or42b AP-2alpha Fife unc80 Or49a DMAP1 pasha Gr66a Srrm1 cac Ca-alpha1D
Or65a Or83c Pi4KIIIalpha NaCP60E Ir25a EndoA Ir93a DCTN1-p150 trio Dab Vav na mon2 boss Gr64f alpha-Spec RhoGAP100F Or85f bs Or67d hppy nompC su(Hw) Orco Snmp1
Ir76b Ada2a Or92a pyd Gr33a oc flfl oxt Or47b

Gene set: sensory perception of sweet taste (GO:0050916)
